Organism: Homo sapiens
Source: Harmonizome dataset DISEASES Text-mining Gene-Disease Association Evidence Scores
Set type: disease
Association: gene-disease associations from automated text-mining of biomedical literature
Measurement: association by text-mining

Genes (207):
PRL, POMC, AIP, TRH, SST, IGF1, MEN1, GHRH, CRH, TSHB, SSTR5, GNRH1, PRKAR1A, DRD2, SSTR2, GNAS, SSTR3, AVP, SSTR1, NR3C1, INS, PTTG1, TBX19, GH1, PAM16,
GRIP2, SSTR4, SYP, CHGA, RWDD3, GHR, GHSR, AVPR1B, TP53, CDKN1B, SCG5, EML2, TXNRD2, GAST, CNTN5, SCRT1, PRKAR1B, PROP1, MGMT, BMP4, HEPN1, IL36A, GHRL, GAL, VIP,
AHR, HHIPL1, SNED1, SRL, LRIG2, ESR1, SHBG, PTH, LHB, TRHR, LEP, ACAP1, PCNA, GHDC, POU6F1, LIN7A, PRLR, POU1F1, TFAP2E, RHPN2, FGF2, SCGN, SNIP1, GFAP, LILRA4,
ENO2, RBM23, RET, MRGPRX2, THRB, FSHB, ITGA2, ADCY2, GHRHR, SDHD, NEUROD1, SEM1, KCNH7, ESM1, MKI67, BIRC5, IGSF1, WIF1, PIDD1, GCG, BCL2L11, PCSK1, CALCA, CDKN2C, NUSAP1,
LRRC4, SSR2, TSGA10, JPT2, NGF, INHA, VEGFA, CHGB, MC2R, SCG2, TBP, SDHB, PPY, FGF1, LRIG3, CORT, LIFR, ARNT2, CXCL12, SERPINA6, CDH1, ZNF350, LGALS3, PRLH, IRAK2,
FSHR, COPS5, SMUG1, TOMM20, MOCS2, GNAI2, VAMP1, MIB1, FST, CYP11A1, CDKN2A, CRHR1, KCNH6, CEBPD, GALR1, SYCP3, GALR2, SLC7A4, LCK, MC5R, SDHA, EGR4, DNMT3B, POU5F1, MUCL1,
SERPINA7, TGFB1, ZIC3, IGF2, RHOD, DDC, HOXB1, HSD11B2, CCDC34, CCK, NPY, GALP, RFC2, PDE8B, PDE11A, PRKCD, HOXD10, HSD11B1, CD2BP2, POU4F1, WDHD1, PGK1, FGF4, XPR1, CRNN,
THBS1, NGFR, OXA1L, TH, KLK1, MUL1, BMP15, SULT2A1, PYGM, PREB, SMAD4, THEM5, FLCN, BTK, IGFBP6, IL13RA1, TSPO, MED28, CSH1, MIR93, IVD, CSH2, MAP9, DNTT, MCM7,
ERG, CAMK2B, MRPL49, ERBB4, GRHL1, ERBB3, RELA

Gene set: pituitary adenoma
